# adult postcephalic region

Organism: Drosophila melanogaster
Source: Alliance of Genome Resources curated wild-type expression
Further genes annotated only to more specific terms: 617

The part of the adult Drosophila organism that encompasses the whole body except the head (Li et al., 2022).

Genes expressed here (1):
- ftz-f1 (ftz transcription factor 1): (pharate adult stage P14, immunohistochemistry) PMID:24611773

Identifier: FBbt:00059181
Parent terms: is a organism subdivision; part of adult
Child terms with annotated genes: adult thorax (544); adult abdomen (228); adult postcephalic fat mass (6)
